Organism: Homo sapiens
Source: miEAA, GO Annotations indirect mature

microRNAs (1112):
hsa-let-7a-5p, hsa-let-7b-5p, hsa-let-7c-5p, hsa-let-7d-5p, hsa-let-7e-5p, hsa-let-7f-5p, hsa-let-7g-5p, hsa-let-7i-5p, hsa-miR-1-3p, hsa-miR-101-3p, hsa-miR-101-5p, hsa-miR-103a-3p, hsa-miR-105-5p, hsa-miR-106a-5p, hsa-miR-106b-5p, hsa-miR-107, hsa-miR-10a-5p, hsa-miR-10b-5p, hsa-miR-1185-5p, hsa-miR-1193, hsa-miR-1200, hsa-miR-1207-5p, hsa-miR-122-5p, hsa-miR-1224-3p, hsa-miR-1225-5p,
hsa-miR-1226-5p, hsa-miR-1227-3p, hsa-miR-1228-3p, hsa-miR-1229-3p, hsa-miR-1229-5p, hsa-miR-122b-5p, hsa-miR-1233-5p, hsa-miR-1236-3p, hsa-miR-1236-5p, hsa-miR-1237-3p, hsa-miR-1238-5p, hsa-miR-124-3p, hsa-miR-1243, hsa-miR-1244, hsa-miR-1245b-5p, hsa-miR-1247-3p, hsa-miR-1251-3p, hsa-miR-1251-5p, hsa-miR-1253, hsa-miR-1255a, hsa-miR-1255b-5p, hsa-miR-125a-3p, hsa-miR-125a-5p, hsa-miR-125b-5p, hsa-miR-126-5p,
hsa-miR-1261, hsa-miR-1262, hsa-miR-1264, hsa-miR-1266-5p, hsa-miR-1267, hsa-miR-1268a, hsa-miR-1268b, hsa-miR-127-5p, hsa-miR-1271-5p, hsa-miR-1273h-3p, hsa-miR-1273h-5p, hsa-miR-1275, hsa-miR-1277-5p, hsa-miR-1278, hsa-miR-1279, hsa-miR-128-3p, hsa-miR-1281, hsa-miR-1283, hsa-miR-1285-3p, hsa-miR-1286, hsa-miR-1287-3p, hsa-miR-129-1-3p, hsa-miR-129-5p, hsa-miR-1290, hsa-miR-1295b-3p,
hsa-miR-1295b-5p, hsa-miR-1296-3p, hsa-miR-1297, hsa-miR-1298-5p, hsa-miR-1301-3p, hsa-miR-1302, hsa-miR-1304-3p, hsa-miR-1304-5p, hsa-miR-1305, hsa-miR-1306-5p, hsa-miR-1307-3p, hsa-miR-130a-3p, hsa-miR-130a-5p, hsa-miR-130b-3p, hsa-miR-132-3p, hsa-miR-1321, hsa-miR-1343-3p, hsa-miR-1343-5p, hsa-miR-135a-5p, hsa-miR-136-5p, hsa-miR-137-3p, hsa-miR-138-1-3p, hsa-miR-138-2-3p, hsa-miR-138-5p, hsa-miR-140-5p,
hsa-miR-141-5p, hsa-miR-142-3p, hsa-miR-142-5p, hsa-miR-143-3p, hsa-miR-143-5p, hsa-miR-144-3p, hsa-miR-145-5p, hsa-miR-1468-3p, hsa-miR-146a-3p, hsa-miR-146b-3p, hsa-miR-147a, hsa-miR-148a-3p, hsa-miR-148b-3p, hsa-miR-149-3p, hsa-miR-149-5p, hsa-miR-150-3p, hsa-miR-150-5p, hsa-miR-151a-3p, hsa-miR-152-3p, hsa-miR-153-3p, hsa-miR-153-5p, hsa-miR-154-5p, hsa-miR-155-5p, hsa-miR-1587, hsa-miR-15a-3p,
hsa-miR-15a-5p, hsa-miR-15b-5p, hsa-miR-16-5p, hsa-miR-17-3p, hsa-miR-17-5p, hsa-miR-181a-5p, hsa-miR-181b-5p, hsa-miR-181c-5p, hsa-miR-181d-5p, hsa-miR-182-5p, hsa-miR-1827, hsa-miR-183-5p, hsa-miR-185-3p, hsa-miR-185-5p, hsa-miR-186-3p, hsa-miR-186-5p, hsa-miR-188-3p, hsa-miR-18a-5p, hsa-miR-18b-5p, hsa-miR-1909-3p, hsa-miR-190a-3p, hsa-miR-1910-3p, hsa-miR-1912-3p, hsa-miR-1914-5p, hsa-miR-1915-3p,
hsa-miR-192-5p, hsa-miR-193a-3p, hsa-miR-193b-3p, hsa-miR-193b-5p, hsa-miR-195-5p, hsa-miR-196b-3p, hsa-miR-197-3p, hsa-miR-1972, hsa-miR-1976, hsa-miR-198, hsa-miR-199a-3p, hsa-miR-199a-5p, hsa-miR-199b-3p, hsa-miR-199b-5p, hsa-miR-19a-3p, hsa-miR-19b-3p, hsa-miR-200b-3p, hsa-miR-200c-3p, hsa-miR-203a-3p, hsa-miR-203b-3p, hsa-miR-205-3p, hsa-miR-205-5p, hsa-miR-2053, hsa-miR-208a-5p, hsa-miR-208b-5p,
hsa-miR-20a-3p, hsa-miR-20a-5p, hsa-miR-20b-5p, hsa-miR-21-5p, hsa-miR-210-3p, hsa-miR-211-3p, hsa-miR-2113, hsa-miR-2116-3p, hsa-miR-212-5p, hsa-miR-214-3p, hsa-miR-214-5p, hsa-miR-215-5p, hsa-miR-216a-3p, hsa-miR-216b-5p, hsa-miR-218-5p, hsa-miR-219a-2-3p, hsa-miR-219a-5p, hsa-miR-219b-3p, hsa-miR-22-3p, hsa-miR-22-5p, hsa-miR-221-3p, hsa-miR-222-3p, hsa-miR-224-3p, hsa-miR-2276-5p, hsa-miR-2278,
hsa-miR-2355-5p, hsa-miR-2392, hsa-miR-23a-3p, hsa-miR-23a-5p, hsa-miR-23b-3p, hsa-miR-23b-5p, hsa-miR-23c, hsa-miR-24-3p, hsa-miR-2467-3p, hsa-miR-25-3p, hsa-miR-25-5p, hsa-miR-2682-3p, hsa-miR-2682-5p, hsa-miR-26a-5p, hsa-miR-26b-5p, hsa-miR-27a-3p, hsa-miR-27b-3p, hsa-miR-296-3p, hsa-miR-296-5p, hsa-miR-29a-3p, hsa-miR-29b-1-5p, hsa-miR-29b-3p, hsa-miR-29c-3p, hsa-miR-301a-3p, hsa-miR-301a-5p,
hsa-miR-301b-3p, hsa-miR-301b-5p, hsa-miR-302a-3p, hsa-miR-302b-3p, hsa-miR-302c-3p, hsa-miR-302d-3p, hsa-miR-302e, hsa-miR-3064-3p, hsa-miR-3065-5p, hsa-miR-30b-3p, hsa-miR-30c-1-3p, hsa-miR-30c-2-3p, hsa-miR-30c-5p, hsa-miR-31-5p, hsa-miR-3121-3p, hsa-miR-3121-5p, hsa-miR-3122, hsa-miR-3124-3p, hsa-miR-3125, hsa-miR-3127-3p, hsa-miR-3127-5p, hsa-miR-3129-5p, hsa-miR-3130-3p, hsa-miR-3130-5p, hsa-miR-3133,
hsa-miR-3135b, hsa-miR-3136-5p, hsa-miR-3140-5p, hsa-miR-3142, hsa-miR-3144-5p, hsa-miR-3145-5p, hsa-miR-3148, hsa-miR-3150a-3p, hsa-miR-3151-5p, hsa-miR-3152-3p, hsa-miR-3152-5p, hsa-miR-3153, hsa-miR-3154, hsa-miR-3156-3p, hsa-miR-3159, hsa-miR-3160-5p, hsa-miR-3162-3p, hsa-miR-3163, hsa-miR-3164, hsa-miR-3167, hsa-miR-3170, hsa-miR-3173-5p, hsa-miR-3175, hsa-miR-3179, hsa-miR-3180-5p,
hsa-miR-3182, hsa-miR-3183, hsa-miR-3184-3p, hsa-miR-3187-3p, hsa-miR-3187-5p, hsa-miR-3189-3p, hsa-miR-3190-3p, hsa-miR-3190-5p, hsa-miR-3191-3p, hsa-miR-3194-5p, hsa-miR-3199, hsa-miR-32-5p, hsa-miR-3202, hsa-miR-320a-3p, hsa-miR-320b, hsa-miR-320e, hsa-miR-324-3p, hsa-miR-324-5p, hsa-miR-329-3p, hsa-miR-331-5p, hsa-miR-335-3p, hsa-miR-335-5p, hsa-miR-338-3p, hsa-miR-339-5p, hsa-miR-33a-5p,
hsa-miR-340-5p, hsa-miR-342-3p, hsa-miR-342-5p, hsa-miR-345-3p, hsa-miR-34a-3p, hsa-miR-34b-5p, hsa-miR-3529-3p, hsa-miR-3605-5p, hsa-miR-3606-3p, hsa-miR-3609, hsa-miR-361-3p, hsa-miR-3611, hsa-miR-3612, hsa-miR-3613-3p, hsa-miR-3614-3p, hsa-miR-3616-3p, hsa-miR-3616-5p, hsa-miR-3618, hsa-miR-3619-5p, hsa-miR-362-3p, hsa-miR-362-5p, hsa-miR-3620-5p, hsa-miR-3621, hsa-miR-3622a-3p, hsa-miR-3622b-3p,
hsa-miR-3622b-5p, hsa-miR-363-3p, hsa-miR-3646, hsa-miR-3652, hsa-miR-365a-5p, hsa-miR-365b-5p, hsa-miR-3662, hsa-miR-3663-3p, hsa-miR-3663-5p, hsa-miR-3666, hsa-miR-3667-3p, hsa-miR-3667-5p, hsa-miR-367-3p, hsa-miR-367-5p, hsa-miR-3672, hsa-miR-3675-3p, hsa-miR-3678-3p, hsa-miR-3679-3p, hsa-miR-3679-5p, hsa-miR-3680-3p, hsa-miR-3681-3p, hsa-miR-3681-5p, hsa-miR-3685, hsa-miR-3688-3p, hsa-miR-3688-5p,
hsa-miR-3689a-3p, hsa-miR-3689b-3p, hsa-miR-3689c, hsa-miR-3689d, hsa-miR-369-3p, hsa-miR-3690, hsa-miR-3691-3p, hsa-miR-3714, hsa-miR-371a-5p, hsa-miR-371b-5p, hsa-miR-372-3p, hsa-miR-372-5p, hsa-miR-373-3p, hsa-miR-373-5p, hsa-miR-374a-5p, hsa-miR-374b-5p, hsa-miR-374c-3p, hsa-miR-374c-5p, hsa-miR-375-3p, hsa-miR-376a-5p, hsa-miR-376c-3p, hsa-miR-377-3p, hsa-miR-377-5p, hsa-miR-378a-3p, hsa-miR-378a-5p,
hsa-miR-378g, hsa-miR-378j, hsa-miR-379-5p, hsa-miR-380-5p, hsa-miR-381-5p, hsa-miR-382-5p, hsa-miR-383-3p, hsa-miR-383-5p, hsa-miR-384, hsa-miR-3912-3p, hsa-miR-3913-5p, hsa-miR-3916, hsa-miR-3918, hsa-miR-3919, hsa-miR-3921, hsa-miR-3925-3p, hsa-miR-3927-3p, hsa-miR-3927-5p, hsa-miR-3929, hsa-miR-3934-3p, hsa-miR-3938, hsa-miR-3940-3p, hsa-miR-3941, hsa-miR-3942-3p, hsa-miR-3942-5p,
hsa-miR-3943, hsa-miR-3978, hsa-miR-411-5p, hsa-miR-412-3p, hsa-miR-421, hsa-miR-422a, hsa-miR-423-3p, hsa-miR-424-5p, hsa-miR-4251, hsa-miR-4252, hsa-miR-4254, hsa-miR-4255, hsa-miR-4257, hsa-miR-4262, hsa-miR-4268, hsa-miR-4269, hsa-miR-4270, hsa-miR-4272, hsa-miR-4273, hsa-miR-4278, hsa-miR-4279, hsa-miR-4282, hsa-miR-4284, hsa-miR-4286, hsa-miR-4289,
hsa-miR-429, hsa-miR-4295, hsa-miR-4298, hsa-miR-4300, hsa-miR-4301, hsa-miR-4302, hsa-miR-4303, hsa-miR-4304, hsa-miR-4306, hsa-miR-4307, hsa-miR-4308, hsa-miR-431-5p, hsa-miR-4310, hsa-miR-4311, hsa-miR-4317, hsa-miR-4319, hsa-miR-432-5p, hsa-miR-4320, hsa-miR-4323, hsa-miR-4324, hsa-miR-4326, hsa-miR-4329, hsa-miR-433-3p, hsa-miR-4330, hsa-miR-4421,
hsa-miR-4422, hsa-miR-4423-5p, hsa-miR-4427, hsa-miR-4430, hsa-miR-4432, hsa-miR-4433a-3p, hsa-miR-4433b-3p, hsa-miR-4435, hsa-miR-4436b-3p, hsa-miR-4438, hsa-miR-4439, hsa-miR-4441, hsa-miR-4443, hsa-miR-4445-5p, hsa-miR-4446-5p, hsa-miR-4447, hsa-miR-4448, hsa-miR-4455, hsa-miR-4458, hsa-miR-4462, hsa-miR-4463, hsa-miR-4465, hsa-miR-4468, hsa-miR-4469, hsa-miR-4472,
hsa-miR-4474-3p, hsa-miR-4476, hsa-miR-4477a, hsa-miR-4478, hsa-miR-4480, hsa-miR-4482-3p, hsa-miR-4482-5p, hsa-miR-4484, hsa-miR-4485-5p, hsa-miR-4486, hsa-miR-4487, hsa-miR-4492, hsa-miR-4494, hsa-miR-4498, hsa-miR-4499, hsa-miR-449b-3p, hsa-miR-449c-3p, hsa-miR-449c-5p, hsa-miR-4500, hsa-miR-4503, hsa-miR-4505, hsa-miR-4506, hsa-miR-450a-1-3p, hsa-miR-450b-5p, hsa-miR-4510,
hsa-miR-4514, hsa-miR-4517, hsa-miR-4518, hsa-miR-4519, hsa-miR-4524a-3p, hsa-miR-4524a-5p, hsa-miR-4524b-5p, hsa-miR-4525, hsa-miR-4528, hsa-miR-4529-5p, hsa-miR-4530, hsa-miR-4533, hsa-miR-4536-5p, hsa-miR-4537, hsa-miR-454-3p, hsa-miR-4540, hsa-miR-455-3p, hsa-miR-455-5p, hsa-miR-4632-5p, hsa-miR-4633-3p, hsa-miR-4638-5p, hsa-miR-4642, hsa-miR-4643, hsa-miR-4644, hsa-miR-4649-3p,
hsa-miR-4649-5p, hsa-miR-4650-3p, hsa-miR-4650-5p, hsa-miR-4651, hsa-miR-4652-5p, hsa-miR-4653-5p, hsa-miR-4656, hsa-miR-4658, hsa-miR-466, hsa-miR-4665-5p, hsa-miR-4667-5p, hsa-miR-4668-5p, hsa-miR-4670-3p, hsa-miR-4671-3p, hsa-miR-4672, hsa-miR-4675, hsa-miR-4677-5p, hsa-miR-4678, hsa-miR-4680-3p, hsa-miR-4682, hsa-miR-4684-5p, hsa-miR-4686, hsa-miR-4691-5p, hsa-miR-4692, hsa-miR-4694-3p,
hsa-miR-4694-5p, hsa-miR-4695-3p, hsa-miR-4698, hsa-miR-4700-3p, hsa-miR-4700-5p, hsa-miR-4701-3p, hsa-miR-4701-5p, hsa-miR-4703-3p, hsa-miR-4703-5p, hsa-miR-4707-5p, hsa-miR-4708-5p, hsa-miR-4709-5p, hsa-miR-4711-3p, hsa-miR-4713-5p, hsa-miR-4715-3p, hsa-miR-4716-3p, hsa-miR-4716-5p, hsa-miR-4720-3p, hsa-miR-4721, hsa-miR-4722-3p, hsa-miR-4722-5p, hsa-miR-4723-3p, hsa-miR-4723-5p, hsa-miR-4725-5p, hsa-miR-4726-3p,
hsa-miR-4727-3p, hsa-miR-4728-5p, hsa-miR-4731-5p, hsa-miR-4732-3p, hsa-miR-4733-5p, hsa-miR-4735-3p, hsa-miR-4738-5p, hsa-miR-4739, hsa-miR-4741, hsa-miR-4742-3p, hsa-miR-4742-5p, hsa-miR-4743-5p, hsa-miR-4751, hsa-miR-4752, hsa-miR-4753-3p, hsa-miR-4755-3p, hsa-miR-4756-3p, hsa-miR-4756-5p, hsa-miR-4757-5p, hsa-miR-4758-5p, hsa-miR-4760-3p, hsa-miR-4760-5p, hsa-miR-4761-5p, hsa-miR-4762-3p, hsa-miR-4763-3p,
hsa-miR-4763-5p, hsa-miR-4765, hsa-miR-4766-5p, hsa-miR-4768-3p, hsa-miR-4768-5p, hsa-miR-4770, hsa-miR-4772-3p, hsa-miR-4772-5p, hsa-miR-4773, hsa-miR-4774-3p, hsa-miR-4775, hsa-miR-4777-5p, hsa-miR-4781-3p, hsa-miR-4781-5p, hsa-miR-4782-3p, hsa-miR-4782-5p, hsa-miR-4789-3p, hsa-miR-4789-5p, hsa-miR-4793-3p, hsa-miR-4793-5p, hsa-miR-4795-3p, hsa-miR-4795-5p, hsa-miR-4797-5p, hsa-miR-4804-3p, hsa-miR-484,
hsa-miR-485-3p, hsa-miR-485-5p, hsa-miR-486-3p, hsa-miR-486-5p, hsa-miR-490-3p, hsa-miR-491-5p, hsa-miR-495-3p, hsa-miR-495-5p, hsa-miR-497-5p, hsa-miR-498-5p, hsa-miR-499a-5p, hsa-miR-5001-3p, hsa-miR-5001-5p, hsa-miR-5007-3p, hsa-miR-5007-5p, hsa-miR-5008-5p, hsa-miR-500a-3p, hsa-miR-500a-5p, hsa-miR-500b-3p, hsa-miR-501-5p, hsa-miR-5010-3p, hsa-miR-5010-5p, hsa-miR-5011-5p, hsa-miR-503-3p, hsa-miR-503-5p,
hsa-miR-504-3p, hsa-miR-505-3p, hsa-miR-507, hsa-miR-508-3p, hsa-miR-508-5p, hsa-miR-5089-5p, hsa-miR-5090, hsa-miR-5091, hsa-miR-510-3p, hsa-miR-513a-3p, hsa-miR-513a-5p, hsa-miR-513b-3p, hsa-miR-513c-3p, hsa-miR-513c-5p, hsa-miR-514b-5p, hsa-miR-515-5p, hsa-miR-517-5p, hsa-miR-517c-3p, hsa-miR-5186, hsa-miR-5187-3p, hsa-miR-5187-5p, hsa-miR-5189-3p, hsa-miR-5189-5p, hsa-miR-518c-5p, hsa-miR-518d-5p,
hsa-miR-518e-5p, hsa-miR-518f-5p, hsa-miR-5190, hsa-miR-5192, hsa-miR-5193, hsa-miR-5196-3p, hsa-miR-5197-3p, hsa-miR-519a-3p, hsa-miR-519a-5p, hsa-miR-519b-3p, hsa-miR-519b-5p, hsa-miR-519c-3p, hsa-miR-519c-5p, hsa-miR-519d-3p, hsa-miR-519d-5p, hsa-miR-519e-5p, hsa-miR-520a-3p, hsa-miR-520a-5p, hsa-miR-520b-3p, hsa-miR-520c-3p, hsa-miR-520c-5p, hsa-miR-520d-3p, hsa-miR-520d-5p, hsa-miR-520e-3p, hsa-miR-520g-3p,
hsa-miR-520h, hsa-miR-522-3p, hsa-miR-522-5p, hsa-miR-523-5p, hsa-miR-524-5p, hsa-miR-525-5p, hsa-miR-526a-5p, hsa-miR-526b-3p, hsa-miR-532-3p, hsa-miR-541-3p, hsa-miR-542-3p, hsa-miR-543, hsa-miR-544a, hsa-miR-544b, hsa-miR-548a-3p, hsa-miR-548a-5p, hsa-miR-548aa, hsa-miR-548ae-3p, hsa-miR-548ah-3p, hsa-miR-548ah-5p, hsa-miR-548aj-3p, hsa-miR-548aj-5p, hsa-miR-548am-3p, hsa-miR-548an, hsa-miR-548ao-3p,
hsa-miR-548ap-3p, hsa-miR-548aq-3p, hsa-miR-548ar-3p, hsa-miR-548at-5p, hsa-miR-548av-5p, hsa-miR-548aw, hsa-miR-548az-3p, hsa-miR-548az-5p, hsa-miR-548b-3p, hsa-miR-548c-3p, hsa-miR-548e-3p, hsa-miR-548e-5p, hsa-miR-548f-3p, hsa-miR-548f-5p, hsa-miR-548g-5p, hsa-miR-548j-3p, hsa-miR-548k, hsa-miR-548m, hsa-miR-548n, hsa-miR-548s, hsa-miR-548t-3p, hsa-miR-548t-5p, hsa-miR-548x-3p, hsa-miR-548x-5p, hsa-miR-550b-2-5p,
hsa-miR-551b-5p, hsa-miR-552-5p, hsa-miR-557, hsa-miR-5571-3p, hsa-miR-5571-5p, hsa-miR-558, hsa-miR-5580-3p, hsa-miR-5582-5p, hsa-miR-5584-5p, hsa-miR-5587-3p, hsa-miR-5589-5p, hsa-miR-5590-3p, hsa-miR-5591-5p, hsa-miR-561-3p, hsa-miR-561-5p, hsa-miR-562, hsa-miR-563, hsa-miR-5681b, hsa-miR-5682, hsa-miR-5688, hsa-miR-5692a, hsa-miR-5692b, hsa-miR-5692c, hsa-miR-5693, hsa-miR-5695,
hsa-miR-5697, hsa-miR-5698, hsa-miR-5699-3p, hsa-miR-5701, hsa-miR-5702, hsa-miR-5706, hsa-miR-573, hsa-miR-574-3p, hsa-miR-574-5p, hsa-miR-575, hsa-miR-578, hsa-miR-5787, hsa-miR-579-3p, hsa-miR-581, hsa-miR-583, hsa-miR-585-3p, hsa-miR-587, hsa-miR-588, hsa-miR-589-3p, hsa-miR-590-3p, hsa-miR-593-3p, hsa-miR-593-5p, hsa-miR-602, hsa-miR-603, hsa-miR-604,
hsa-miR-605-3p, hsa-miR-605-5p, hsa-miR-6072, hsa-miR-6077, hsa-miR-608, hsa-miR-6080, hsa-miR-6085, hsa-miR-6086, hsa-miR-6088, hsa-miR-6090, hsa-miR-612, hsa-miR-6124, hsa-miR-6127, hsa-miR-6129, hsa-miR-6130, hsa-miR-6133, hsa-miR-615-3p, hsa-miR-616-3p, hsa-miR-616-5p, hsa-miR-617, hsa-miR-619-5p, hsa-miR-625-5p, hsa-miR-627-3p, hsa-miR-628-5p, hsa-miR-629-3p,
hsa-miR-636, hsa-miR-642a-5p, hsa-miR-646, hsa-miR-647, hsa-miR-6499-3p, hsa-miR-650, hsa-miR-6500-5p, hsa-miR-6501-3p, hsa-miR-6501-5p, hsa-miR-6504-3p, hsa-miR-6505-3p, hsa-miR-6506-5p, hsa-miR-6510-5p, hsa-miR-6511a-5p, hsa-miR-6511b-5p, hsa-miR-6512-3p, hsa-miR-6513-5p, hsa-miR-6514-3p, hsa-miR-6515-3p, hsa-miR-6515-5p, hsa-miR-6516-3p, hsa-miR-6516-5p, hsa-miR-652-3p, hsa-miR-653-5p, hsa-miR-654-5p,
hsa-miR-655-3p, hsa-miR-656-3p, hsa-miR-658, hsa-miR-659-5p, hsa-miR-660-3p, hsa-miR-661, hsa-miR-663b, hsa-miR-664b-3p, hsa-miR-665, hsa-miR-670-3p, hsa-miR-670-5p, hsa-miR-6715a-3p, hsa-miR-6715b-3p, hsa-miR-6715b-5p, hsa-miR-6720-5p, hsa-miR-6721-5p, hsa-miR-6722-3p, hsa-miR-6726-5p, hsa-miR-6727-3p, hsa-miR-6729-5p, hsa-miR-6731-5p, hsa-miR-6732-5p, hsa-miR-6733-5p, hsa-miR-6734-3p, hsa-miR-6734-5p,
hsa-miR-6735-5p, hsa-miR-6736-3p, hsa-miR-6736-5p, hsa-miR-6738-3p, hsa-miR-6739-3p, hsa-miR-6739-5p, hsa-miR-6740-3p, hsa-miR-6741-3p, hsa-miR-6742-3p, hsa-miR-6742-5p, hsa-miR-6744-3p, hsa-miR-6746-5p, hsa-miR-6747-3p, hsa-miR-6748-3p, hsa-miR-6749-3p, hsa-miR-675-5p, hsa-miR-6750-3p, hsa-miR-6751-5p, hsa-miR-6752-3p, hsa-miR-6752-5p, hsa-miR-6754-3p, hsa-miR-6754-5p, hsa-miR-6756-3p, hsa-miR-6756-5p, hsa-miR-6758-5p,
hsa-miR-676-5p, hsa-miR-6760-5p, hsa-miR-6761-5p, hsa-miR-6762-3p, hsa-miR-6763-3p, hsa-miR-6763-5p, hsa-miR-6764-5p, hsa-miR-6765-3p, hsa-miR-6766-3p, hsa-miR-6766-5p, hsa-miR-6767-3p, hsa-miR-6768-3p, hsa-miR-6768-5p, hsa-miR-6769b-3p, hsa-miR-6770-5p, hsa-miR-6771-5p, hsa-miR-6772-3p, hsa-miR-6773-3p, hsa-miR-6774-3p, hsa-miR-6775-5p, hsa-miR-6776-5p, hsa-miR-6777-3p, hsa-miR-6778-3p, hsa-miR-6778-5p, hsa-miR-6779-3p,
hsa-miR-6779-5p, hsa-miR-6780a-5p, hsa-miR-6781-3p, hsa-miR-6782-5p, hsa-miR-6783-3p, hsa-miR-6785-5p, hsa-miR-6786-3p, hsa-miR-6787-3p, hsa-miR-6788-5p, hsa-miR-6790-5p, hsa-miR-6791-3p, hsa-miR-6792-3p, hsa-miR-6792-5p, hsa-miR-6794-5p, hsa-miR-6796-3p, hsa-miR-6796-5p, hsa-miR-6798-5p, hsa-miR-6799-3p, hsa-miR-6799-5p, hsa-miR-6803-5p, hsa-miR-6804-3p, hsa-miR-6805-5p, hsa-miR-6807-5p, hsa-miR-6808-5p, hsa-miR-6809-3p,
hsa-miR-6811-3p, hsa-miR-6811-5p, hsa-miR-6813-5p, hsa-miR-6814-5p, hsa-miR-6817-3p, hsa-miR-6818-3p, hsa-miR-6818-5p, hsa-miR-6819-3p, hsa-miR-6820-3p, hsa-miR-6821-5p, hsa-miR-6825-5p, hsa-miR-6826-5p, hsa-miR-6827-5p, hsa-miR-6828-5p, hsa-miR-6829-3p, hsa-miR-6829-5p, hsa-miR-6830-5p, hsa-miR-6831-5p, hsa-miR-6832-5p, hsa-miR-6833-3p, hsa-miR-6833-5p, hsa-miR-6834-5p, hsa-miR-6835-3p, hsa-miR-6835-5p, hsa-miR-6836-3p,
hsa-miR-6837-3p, hsa-miR-6838-3p, hsa-miR-6838-5p, hsa-miR-6839-5p, hsa-miR-6840-3p, hsa-miR-6842-3p, hsa-miR-6842-5p, hsa-miR-6845-3p, hsa-miR-6847-3p, hsa-miR-6847-5p, hsa-miR-6849-3p, hsa-miR-6849-5p, hsa-miR-6851-5p, hsa-miR-6852-5p, hsa-miR-6854-5p, hsa-miR-6855-5p, hsa-miR-6856-3p, hsa-miR-6856-5p, hsa-miR-6858-3p, hsa-miR-6859-5p, hsa-miR-6860, hsa-miR-6864-3p, hsa-miR-6866-5p, hsa-miR-6867-5p, hsa-miR-6869-5p,
hsa-miR-6870-3p, hsa-miR-6870-5p, hsa-miR-6871-3p, hsa-miR-6871-5p, hsa-miR-6873-3p, hsa-miR-6873-5p, hsa-miR-6874-5p, hsa-miR-6876-5p, hsa-miR-6877-3p, hsa-miR-6878-5p, hsa-miR-6879-3p, hsa-miR-6879-5p, hsa-miR-6880-5p, hsa-miR-6883-5p, hsa-miR-6884-3p, hsa-miR-6884-5p, hsa-miR-6890-3p, hsa-miR-6890-5p, hsa-miR-6891-3p, hsa-miR-6892-3p, hsa-miR-6893-5p, hsa-miR-6894-5p, hsa-miR-6895-3p, hsa-miR-7-5p, hsa-miR-708-5p,
hsa-miR-7106-5p, hsa-miR-7108-3p, hsa-miR-7108-5p, hsa-miR-7110-3p, hsa-miR-7110-5p, hsa-miR-7111-3p, hsa-miR-7111-5p, hsa-miR-7113-3p, hsa-miR-7114-5p, hsa-miR-7151-3p, hsa-miR-7152-5p, hsa-miR-7154-3p, hsa-miR-7154-5p, hsa-miR-7156-5p, hsa-miR-7157-5p, hsa-miR-7158-3p, hsa-miR-7159-3p, hsa-miR-7159-5p, hsa-miR-7160-5p, hsa-miR-744-3p, hsa-miR-744-5p, hsa-miR-759, hsa-miR-760, hsa-miR-761, hsa-miR-762,
hsa-miR-765, hsa-miR-766-3p, hsa-miR-766-5p, hsa-miR-767-5p, hsa-miR-7703, hsa-miR-7843-5p, hsa-miR-7847-3p, hsa-miR-7851-3p, hsa-miR-7852-3p, hsa-miR-7853-5p, hsa-miR-7856-5p, hsa-miR-7974, hsa-miR-7975, hsa-miR-7976, hsa-miR-7977, hsa-miR-8052, hsa-miR-8054, hsa-miR-8055, hsa-miR-8061, hsa-miR-8062, hsa-miR-8068, hsa-miR-8076, hsa-miR-8084, hsa-miR-8085, hsa-miR-8086,
hsa-miR-8087, hsa-miR-8089, hsa-miR-8485, hsa-miR-873-5p, hsa-miR-874-3p, hsa-miR-874-5p, hsa-miR-875-3p, hsa-miR-876-5p, hsa-miR-877-3p, hsa-miR-885-3p, hsa-miR-887-5p, hsa-miR-891a-3p, hsa-miR-891b, hsa-miR-892a, hsa-miR-892c-3p, hsa-miR-892c-5p, hsa-miR-9-3p, hsa-miR-920, hsa-miR-922, hsa-miR-924, hsa-miR-92a-3p, hsa-miR-92b-3p, hsa-miR-93-3p, hsa-miR-93-5p, hsa-miR-934,
hsa-miR-939-3p, hsa-miR-939-5p, hsa-miR-940, hsa-miR-941, hsa-miR-942-5p, hsa-miR-943, hsa-miR-95-5p, hsa-miR-96-5p, hsa-miR-98-5p, hsa-miR-99a-3p, hsa-miR-99b-3p, hsa-miR-99b-5p

microRNA set: ciliary basal body (GO:0036064)
